Relations of Homo sapiens PHF13 in MSigDB transcription factor motif sets, through Pathway Commons

PHF13 has its expression controlled by E2F1; FOXO4; GTF2A1; GTF2A2; HNF1A; LEF1; MAZ; RB1; SP1; TFDP1.